Factor: LEF1 (lymphoid enhancer binding factor 1) (part 1 of 3)
Species: Homo sapiens
Database: GTRD 20.06
Method: at least one ChIP-seq meta-cluster of the factor in the promoter, -1000 to +100 bp from the transcription start site

Bound genes (9110):
A2M-AS1, AAAS, AACS, AADAT, AAK1, AAMDC, AAMP, AANAT, AARD, AARS1, AARSD1, AASDH, AASDHPPT, AATF, ABAT, ABCA11P, ABCA15P, ABCA17P, ABCA2, ABCA3, ABCA5, ABCA7, ABCB10, ABCB7, ABCB9,
ABCC3, ABCC4, ABCC5, ABCD4, ABCF1, ABCF2, ABCF3, ABCG4, ABHD12, ABHD14A, ABHD14A-ACY1, ABHD14B, ABHD16A, ABHD17A, ABHD17B, ABHD17C, ABHD18, ABHD2, ABHD5, ABHD6, ABHD8, ABI1, ABI2, ABLIM2, ABR,
ABRAXAS1, ABTB1, ABTB3, AC000035.1, AC002128.2, AC002310.4, AC002470.1, AC004156.1, AC004771.3, AC004771.4, AC004803.1, AC004832.4, AC004839.2, AC004895.1, AC004908.2, AC005154.4, AC005256.1, AC005288.1, AC005332.1, AC005332.4, AC005523.1, AC005537.1, AC005696.1, AC005759.1, AC005786.2,
AC006116.9, AC006148.1, AC006483.2, AC006974.1, AC007029.1, AC007250.1, AC007463.1, AC007493.2, AC007663.3, AC007834.1, AC007881.3, AC008060.2, AC008403.3, AC008406.3, AC008443.3, AC008443.4, AC008686.1, AC008734.2, AC008735.2, AC008738.1, AC008760.2, AC008763.1, AC008875.1, AC008897.2, AC009088.3,
AC009093.2, AC009093.4, AC009097.2, AC009097.4, AC009118.2, AC009126.1, AC009133.4, AC009148.1, AC009309.1, AC009403.2, AC009495.3, AC009560.1, AC009654.1, AC009902.3, AC009951.5, AC009961.1, AC010198.1, AC010205.1, AC010319.3, AC010333.3, AC010336.1, AC010487.3, AC010504.1, AC010542.2, AC010654.1,
AC010761.6, AC010907.2, AC010997.3, AC011445.2, AC011466.1, AC011815.1, AC012313.7, AC012368.1, AC012615.1, AC013394.1, AC013565.3, AC013726.1, AC015726.2, AC015795.1, AC015813.1, AC015849.2, AC016027.1, AC016257.1, AC016773.1, AC017083.1, AC017100.1, AC019257.2, AC020922.4, AC020978.4, AC021016.3,
AC021491.1, AC021549.1, AC022007.1, AC022098.4, AC022146.2, AC022364.1, AC022447.6, AC022509.4, AC022613.2, AC022784.3, AC023137.1, AC024575.1, AC025262.1, AC025465.3, AC026202.2, AC026471.1, AC026691.1, AC026803.2, AC027031.2, AC027243.1, AC027243.2, AC027307.1, AC027449.1, AC027644.3, AC034102.3,
AC044798.2, AC055717.2, AC064836.3, AC067930.1, AC067960.1, AC068418.1, AC068473.5, AC068831.6, AC068987.2, AC069148.1, AC069185.1, AC069287.3, AC073050.1, AC073263.2, AC073314.1, AC073957.1, AC074032.1, AC074044.1, AC078814.1, AC078846.1, AC078850.2, AC078929.1, AC079174.1, AC079305.3, AC079313.2,
AC079336.1, AC079385.2, AC079447.1, AC079801.1, AC079834.2, AC079949.1, AC079949.2, AC080013.5, AC082651.4, AC083843.2, AC084018.1, AC084018.2, AC084082.1, AC084125.1, AC084211.1, AC084346.1, AC084706.1, AC084809.1, AC084864.1, AC087235.2, AC087239.1, AC087289.2, AC087623.2, AC087752.3, AC090527.3,
AC090607.5, AC090679.2, AC090844.2, AC090970.2, AC091179.1, AC091212.1, AC092119.3, AC092143.2, AC092675.1, AC092720.1, AC092807.3, AC093249.2, AC093503.1, AC093512.1, AC093677.2, AC096920.1, AC097724.1, AC098850.2, AC098934.4, AC099343.2, AC099508.2, AC099811.5, AC100778.2, AC100778.3, AC100830.2,
AC100835.1, AC103702.1, AC103724.3, AC104123.1, AC104187.1, AC104534.1, AC104662.2, AC105105.3, AC105137.2, AC105219.2, AC105935.1, AC106028.2, AC109597.2, AC110769.2, AC114271.1, AC114956.3, AC115622.1, AC118553.1, AC118755.2, AC119427.1, AC120024.1, AC120498.9, AC121338.2, AC124067.4, AC124861.1,
AC126177.3, AC126763.1, AC127002.2, AC131212.1, AC131934.1, AC132872.1, AC133550.3, AC133552.5, AC134682.1, AC134772.1, AC135048.3, AC135050.5, AC137590.2, AC138466.1, AC142472.1, AC147067.1, AC231533.1, AC233992.1, AC233992.3, AC242426.2, AC242426.3, AC243571.2, AC243585.2, AC243829.1, AC254629.1,
ACAA1, ACAA2, ACACA, ACACB, ACAD10, ACAD9, ACADL, ACADS, ACADSB, ACAP2, ACAP3, ACBD3, ACBD4, ACBD5, ACBD7, ACCS, ACD, ACER3, ACIN1, ACLY, ACO1, ACO2, ACOT11, ACOT7, ACOT8,
ACOT9, ACP1, ACP2, ACP5, ACP6, ACRBP, ACSF3, ACSL3, ACSL6, ACSL6-AS1, ACSM1, ACSM3, ACSS2, ACSS3, ACTB, ACTG1, ACTG1P25, ACTMAP, ACTN1, ACTN1-DT, ACTN3, ACTN4, ACTR2, ACTR3, ACVR1,
ACVR1C, ACVR2A, ACY1, ACYP2, AD000671.3, ADA, ADAD1, ADAM10, ADAM12, ADAM15, ADAM17, ADAM23, ADAM9, ADAMTS1, ADAMTS15, ADAMTS17, ADAMTS2, ADAMTS3, ADAMTS6, ADAMTS7P4, ADAMTSL5, ADAP1, ADAP2, ADARB2, ADAT1,
ADAT3, ADCK2, ADCK5, ADCY6, ADCY6-DT, ADCY7, ADD1, ADD3, ADD3-AS1, ADGB, ADGB-DT, ADGRA3, ADGRA3P1, ADGRE3, ADGRF3, ADGRG1, ADGRG3, ADGRG7, ADGRL1, ADH5, ADI1, ADIPOR1, ADISSP, ADK, ADM,
ADM2, ADPGK, ADRA1A, ADRA1D, ADRA2B, ADRM1, ADSS1, ADSS2, ADTRP, AEN, AF111167.1, AF127936.1, AF213884.3, AFAP1, AFF1, AFG1L, AFG2B, AFG3L1P, AFG3L2, AFMID, AFP, AFTPH, AGAP1, AGAP3, AGBL5,
AGBL5-AS1, AGFG2, AGK, AGL, AGO1, AGO2, AGO3, AGO4, AGPAT1, AGPAT2, AGPAT5, AGTPBP1, AGTR1, AGTRAP, AHCTF1, AHCYL1, AHCYL2, AHDC1, AHI1, AHNAK, AHNAK2, AHR, AHSA2P, AIDA, AIG1,
AIRIM, AJ003147.1, AK2, AK4, AK7, AKAP1, AKAP1-DT, AKAP10, AKAP17A, AKAP19, AKAP7, AKAP8, AKAP9, AKIP1, AKIRIN1, AKIRIN2, AKNAD1, AKR1A1, AKR7A2, AKT1S1, AKT2, AKT3, AKTIP, AL008635.1, AL020996.1,
AL020997.2, AL021878.2, AL022157.1, AL022313.2, AL023803.3, AL023806.1, AL031432.3, AL031600.2, AL031665.2, AL031848.2, AL033528.2, AL035420.3, AL080276.2, AL109945.1, AL117335.1, AL118558.3, AL121906.1, AL121985.1, AL132655.3, AL132801.1, AL133551.1, AL135905.1, AL136172.1, AL136301.1, AL136982.7,
AL137802.2, AL137856.1, AL138831.2, AL138895.1, AL138966.2, AL139035.1, AL139099.4, AL139286.2, AL139288.1, AL139412.1, AL157400.5, AL157813.1, AL157937.1, AL158152.2, AL158835.2, AL160291.1, AL160313.1, AL161757.2, AL161772.1, AL161785.3, AL161937.1, AL162171.1, AL162231.2, AL162311.3, AL162386.2,
AL163953.1, AL353708.1, AL353708.3, AL355001.2, AL356441.1, AL356488.2, AL356859.1, AL357078.1, AL358472.4, AL358473.1, AL358613.2, AL359317.1, AL359711.2, AL359915.1, AL365356.4, AL365436.2, AL392023.1, AL392046.1, AL442067.1, AL442128.2, AL450344.3, AL450468.2, AL450992.1, AL451007.2, AL512604.3,
AL512625.2, AL513211.1, AL513320.1, AL592166.1, AL592431.1, AL596094.1, AL645608.1, AL645939.4, AL645941.1, AL663074.1, AL683813.1, AL691403.2, AL691482.3, AL731577.2, ALAD, ALAS1, ALCAM, ALDH18A1, ALDH1A2, ALDH1B1, ALDH1L2, ALDH3A2, ALDOA, ALDOC, ALG1,
ALG10B, ALG11, ALG12, ALG2, ALG6, ALG9, ALK, ALKAL1, ALKBH3, ALKBH4, ALKBH5, ALKBH6, ALKBH7, ALKBH8, ALMS1, ALS2, ALYREF, AMBRA1, AMER3, AMFR, AMIGO1, AMIGO2, AMMECR1, AMOTL1, AMOTL2,
AMPD3, AMZ2, AMZ2P1, ANAPC10, ANAPC11, ANAPC16, ANAPC2, ANAPC7, ANG, ANGEL2, ANGPT1, ANGPTL6, ANK2, ANKAR, ANKDD1A, ANKEF1, ANKFY1, ANKH, ANKLE2, ANKMY1, ANKMY2, ANKRD10, ANKRD12, ANKRD13B, ANKRD13C,
ANKRD13C-DT, ANKRD16, ANKRD17, ANKRD17-DT, ANKRD19P, ANKRD2, ANKRD23, ANKRD24, ANKRD26, ANKRD34B, ANKRD36, ANKRD36B, ANKRD37, ANKRD39, ANKRD40, ANKRD45, ANKRD46, ANKRD50, ANKRD52, ANKRD54, ANKRD6, ANKS1B, ANKS3, ANKS6, ANLN,
ANO10, ANO7, ANO8, ANP32A, ANP32B, ANPEP, ANTKMT, ANTXR2, ANXA1, ANXA2, ANXA4, ANXA5, AOPEP, AP000282.1, AP000347.2, AP000640.1, AP000864.1, AP000892.1, AP000894.4, AP000936.1, AP000944.1, AP001107.3, AP001160.2, AP001267.2, AP001267.4,
AP001269.4, AP001363.2, AP001412.1, AP001437.1, AP001453.1, AP003068.1, AP003419.2, AP003559.1, AP004609.1, AP005202.1, AP005264.1, AP005329.3, AP006287.2, AP1AR, AP1B1, AP1G1, AP1G2, AP1M1, AP1M2, AP1S1, AP2A1, AP2M1, AP2S1, AP3B2, AP3D1,
AP3M1, AP3M2, AP3S1, AP4B1, AP4E1, AP4M1, AP4S1, AP5M1, AP5S1, AP5Z1, APAF1, APBA3, APBB2, APBB3, APCDD1, APH1A, APH1B, API5, APLP1, APLP2, APOBEC3C, APOBEC3D, APOL3, APOLD1, APRT,
APTR, APTX, AQP10, AQP11, ARAP1, ARAP2, ARC, ARF1, ARF4, ARF5, ARF6, ARFGAP2, ARFGAP3, ARFGEF1-DT, ARFGEF2, ARFRP1, ARG2, ARGLU1, ARHGAP1, ARHGAP11B-DT, ARHGAP12, ARHGAP17, ARHGAP20, ARHGAP21, ARHGAP22,
ARHGAP24, ARHGAP26, ARHGAP27, ARHGAP28, ARHGAP29-AS1, ARHGAP31-AS1, ARHGAP32, ARHGAP33, ARHGAP4, ARHGAP40, ARHGAP45, ARHGAP5, ARHGDIA, ARHGEF1, ARHGEF10, ARHGEF11, ARHGEF12, ARHGEF16, ARHGEF17-AS1, ARHGEF2, ARHGEF2-AS2, ARHGEF28, ARHGEF37, ARHGEF4, ARHGEF7-AS2,
ARID1A, ARID1B, ARID3A, ARID4B, ARIH1, ARK2N, ARL14, ARL15, ARL16, ARL2BP, ARL4A, ARL5A, ARL6IP1, ARL6IP6, ARL8A, ARL8B, ARMC1, ARMC10, ARMC5, ARMC7, ARMC8, ARMH1, ARMH3, ARNT, ARPC1A,
ARPC1B, ARPC3, ARPC4, ARPC4-TTLL3, ARPC5, ARPC5L, ARPIN, ARPIN-AP3S2, ARPP19, ARRB2, ARRDC1, ARRDC1-AS1, ARRDC2, ARRDC3, ARRDC3-AS1, ARRDC4, ARSA, ARSG, ARV1, ARVCF, ASAH1, ASAP1, ASAP2, ASB13, ASB16-AS1,
ASB6, ASB7, ASB8, ASCC1, ASCC2, ASCL5, ASF1A, ASH1L, ASH2L, ASIC1, ASIC4, ASL, ASNSD1, ASPH, ASPHD2, ASPSCR1, ASTN2, ASXL1, ASXL2, ASXL3, ATAD1, ATAD2, ATAD2B, ATAD3B, ATAD5,
ATAT1, ATE1, ATF1, ATF3, ATF4, ATF5, ATF6B, ATF7, ATF7-NPFF, ATF7IP, ATG10, ATG101, ATG12, ATG16L1, ATG16L2, ATG2A, ATG3, ATG4D, ATG7, ATG9B, ATIC, ATL1, ATL3, ATOSA, ATOSB,
ATOX1, ATP10B, ATP11A, ATP11B, ATP13A1, ATP13A2, ATP13A3, ATP1A1-AS1, ATP1B1, ATP2A2, ATP2B1, ATP2B1-AS1, ATP2B4, ATP2C2, ATP5F1A, ATP5F1B, ATP5F1C, ATP5F1E, ATP5MC2, ATP5MC3, ATP5ME, ATP5MJ, ATP5PB, ATP6V0A1, ATP6V0A2,
ATP6V0C, ATP6V0D1, ATP6V0D1-DT, ATP6V0E1, ATP6V1B2, ATP6V1D, ATP6V1F, ATP7B, ATP8A2, ATP8B1, ATP8B1-AS1, ATP8B3, ATP8B5P, ATP9B, ATPAF1, ATPAF2, ATR, ATRAID, ATXN1, ATXN1L, ATXN2, ATXN7L1, ATXN7L2, ATXN7L3, AUH,
AUNIP, AUP1, AURKA, AURKAIP1, AVL9, AVPI1, AXIN1, AXIN2, AXL, AZI2, AZIN1, AZIN2, B3GALNT2, B3GALT4, B3GALT6, B3GAT2, B3GAT3, B3GNT2, B3GNT4, B3GNT8, B4GALNT1, B4GALNT3, B4GALT1, B4GALT6, B9D1,
BABAM1, BACC1, BACE2, BAD, BAG1, BAIAP2, BAIAP2-DT, BAIAP2L1, BAIAP3, BAK1, BAMBI, BANCR, BANF1, BANP, BAP1, BARD1, BARHL1, BAX, BAZ1A, BAZ1B, BBC3, BBIP1, BBOF1, BBS10, BBS12,
BBS7, BBS7-DT, BBX, BCAP29, BCAR1, BCAR3, BCAS2, BCAS3, BCAS4, BCAT1, BCAT2, BCCIP, BCDIN3D-AS1, BCKDHA, BCKDHB, BCKDK, BCL10, BCL2, BCL2L1, BCL2L11, BCL2L12, BCL3, BCL6, BCL7A, BCL7B,
BCL7C, BCL9, BCL9L, BCLAF1, BCLAF3, BCR, BCRP2, BCRP8, BDH1, BDNF, BDNF-AS, BECN1, BEND3, BEND6, BEND7, BEST1, BET1L, BFSP1, BHLHE40, BICD1, BICD2, BICDL1, BICRA, BICRA-AS2, BIN1,
BIRC2, BISPR, BIVM, BKGD, BLMH, BLOC1S1, BLOC1S4, BLOC1S6, BLTP2, BLVRB, BMAL1, BMF, BMP4, BMPR1A, BMPR2, BMS1, BMS1P4, BMS1P4-AGAP5, BNIP3, BNIP3L, BOC, BOD1, BOLA3, BOLA3-DT, BOP1,
BORA, BORCS8, BPNT2, BPTF, BRAP, BRCA1, BRCC3, BRD2, BRD3, BRD3OS, BRD7, BRD8, BRD9, BRF1, BRF2, BRI3, BRI3BP, BRIX1, BRME1, BRMS1L, BROX, BRPF1, BRPF3, BRSK2, BRWD1,
BSCL2, BSDC1, BSG, BSN, BSN-DT, BSPRY, BST2, BTAF1, BTBD1, BTBD19, BTBD2, BTBD3, BTBD7, BTD, BTG1, BTG2, BTG2-DT, BTG3, BTG4, BTK, BTN2A1, BTN2A3P, BTN3A2, BTNL12P, BTRC,
BUB3, BUD13, BUD13-DT, BX323046.1, BZW1, BZW1-AS1, BZW2, C10orf88, C11orf21, C11orf24, C11orf58, C11orf68, C11orf71, C11orf91, C11orf96, C11orf98, C12orf60, C12orf76, C14orf119, C14orf132, C14orf93, C15orf61, C16orf86, C16orf95, C17orf100,
C17orf114, C17orf58, C17orf75, C18orf32, C19orf12, C19orf25, C19orf38, C19orf44, C19orf47, C19orf48P, C19orf53, C19orf73, C19orf81, C1GALT1, C1orf159, C1orf21, C1orf21-DT, C1orf35, C1orf50, C1orf53, C1orf74, C1QL1, C1QL4, C1QTNF6, C2,
C21orf58, C21orf91, C22orf23, C2CD3, C2CD4A, C2orf15, C2orf42, C2orf69, C3orf80, C3orf86P, C4orf36, C5orf15, C5orf22, C5orf24, C6orf120, C6orf141, C6orf52, C6orf89, C7orf25, C8orf44, C8orf58, C8orf76, C8orf82, C9orf163, C9orf78,
C9orf85, CA1, CA11, CA12, CA2, CAB39L, CABLES2, CACNA1D, CACNA2D4, CACNB2, CACTIN, CACUL1, CAD, CADM1, CALCOCO1, CALCOCO2, CALM1, CALM2, CALM3, CALML4, CALR3, CALU, CAMK2D, CAMKK2, CAMKMT,
CAMSAP1, CAMSAP2, CAMTA1, CAMTA2, CAND1, CANX, CAP1, CAPN1, CAPN1-AS1, CAPN10, CAPN10-DT, CAPN15, CAPN2, CAPN5, CAPN7, CAPRIN1, CAPRIN2, CAPS2, CAPZA1, CAPZA2, CAPZB, CARD19, CARD6, CARD8, CARM1,
CARMIL1, CARNMT1, CARS1, CARS2, CASC11, CASC2, CASD1, CASP3, CASP4, CASP7, CASP8AP2, CASP9, CASR, CASS4, CAST, CASTOR1, CASTOR3P, CASZ1, CAT, CATSPER2P1, CATSPER2P2, CATSPERD, CBFA2T2, CBFB, CBLB,
CBLC, CBLL1, CBLN1, CBLN3, CBR3-AS1, CBR4, CBX1, CBX3, CBX3P2, CBX4, CBX5, CBX6, CBX7, CBX8, CC2D1A, CC2D1B, CC2D2A, CCAR1, CCDC102B, CCDC106, CCDC107, CCDC12, CCDC125, CCDC126, CCDC127,
CCDC134, CCDC137P1, CCDC144NL, CCDC148, CCDC150, CCDC157, CCDC159, CCDC169, CCDC169-SOHLH2, CCDC170, CCDC171, CCDC174, CCDC178, CCDC181, CCDC186, CCDC192, CCDC24, CCDC25, CCDC32, CCDC33, CCDC43, CCDC47, CCDC69, CCDC7, CCDC82,
CCDC85C, CCDC86P2, CCDC87, CCDC88C, CCDC88C-DT, CCDC9, CCDC91, CCDC92B, CCDC97, CCDC9B, CCHCR1, CCM2, CCN2, CCND3, CCNE1, CCNE2, CCNF, CCNG2, CCNH, CCNI2, CCNJ, CCNJL, CCNK, CCNL1, CCNL2,
CCNO, CCNO-DT, CCNY, CCNYL1, CCP110, CCS, CCSAP, CCSER2, CCT2, CCT3, CCT4, CCT6A, CCT6P1, CCT7, CD164, CD22, CD276, CD2AP, CD2BP2, CD37, CD46, CD53, CD55, CD58, CD72,
CD79B, CD82, CD8A, CD99, CD99L2, CD99P1, CDC14A, CDC14B, CDC20, CDC20-DT, CDC23, CDC25A, CDC25B, CDC25C, CDC27, CDC34, CDC37, CDC37L1, CDC37L1-DT, CDC40, CDC42, CDC42BPA, CDC42BPB, CDC42BPG, CDC42EP2,
CDC42EP3, CDC42EP4, CDC42SE1, CDC45, CDC50A, CDC6, CDC73, CDCA2, CDCA3, CDCA4, CDCA5, CDCA7, CDCA7L, CDCA8, CDCP1, CDH11, CDH13-AS2, CDH15, CDH2, CDH24, CDHR3, CDIPT, CDIPTOSP, CDK1, CDK10,
CDK11A, CDK11B, CDK12, CDK13, CDK16, CDK17, CDK18, CDK19, CDK2AP1, CDK2AP2, CDK4, CDK5, CDK5RAP1, CDK5RAP2, CDK5RAP3, CDK6, CDK6-AS1, CDK8, CDKL5, CDKN1A, CDKN1B, CDKN2A, CDKN2AIP, CDKN2B, CDKN2C,
CDKN2D, CDKN3, CDNF, CDON, CDPF1, CDR2, CDR2-DT, CDR2L, CDS2, CDT1, CDV3, CDX1, CDYL, CDYL-AS1, CDYL2, CEBPG, CELF1, CELF2, CELF3, CELSR3, CEMIP, CEMIP2, CEMP1, CENPA, CENPB,
CENPBD1P, CENPF, CENPH, CENPL, CENPO, CENPT, CENPU, CENPV, CENPX, CEP104, CEP112, CEP131, CEP152, CEP164, CEP170, CEP19, CEP20, CEP250, CEP290, CEP295, CEP350, CEP41, CEP43, CEP44, CEP55,
CEP57, CEP70, CEP72, CEP76, CEP78, CEP83, CEP83-DT, CEP89, CER1, CERCAM, CERKL, CERS4, CERS5, CETN2, CETN3, CETN3-AS1, CFAP107, CFAP184, CFAP20, CFAP210, CFAP418, CFAP43, CFAP45, CFAP54, CFAP57,
CFAP68, CFAP70, CFAP97, CFDP1, CFL1P1, CGB1, CGB7, CGNL1, CGRRF1, CHAC1, CHAF1A, CHAMP1, CHCHD1, CHCHD2P1, CHCHD3, CHCHD4, CHCHD6, CHCHD7, CHCT1, CHD1L, CHD2, CHD6, CHD7, CHD9, CHDH,
CHEK1, CHFR, CHIC2, CHID1, CHIT1, CHKA, CHKB, CHKB-CPT1B, CHKB-DT, CHLSN, CHML, CHMP2A, CHMP4B, CHMP5, CHMP7, CHN1, CHN2, CHPF, CHPT1, CHRAC1, CHRD, CHRDL2, CHRM3, CHRNB2, CHST10,
CHST12, CHST3, CHSY1, CHTF18, CIAO1, CIAO2A, CIB1, CIB2, CIC, CILP, CIMIP6, CINP, CIP2A, CIPC, CIRBP, CIRSR, CISD2, CISD3, CISH, CITED2, CITED4, CKAP2, CKAP2-DT, CKAP2L, CKAP4,
CKAP5, CKLF, CKLF-CMTM1, CKS1B, CKS2, CLASP2, CLASRP, CLBA1, CLCN6, CLCN7, CLDN1, CLDN12, CLDN16, CLDN6, CLDN7, CLDND1, CLEC16A, CLEC2D, CLIC1, CLIC4, CLINT1, CLIP1, CLIP3, CLK2, CLK3,
CLK4, CLMB, CLN3, CLN5, CLN8, CLN8-AS1, CLOCK, CLP1, CLPB, CLPSL2, CLPTM1, CLPTM1L, CLTB, CLTC, CLU, CLUH, CLYBL-AS2, CMBL, CMC1, CMIP, CMPK2, CMTM4, CMTR1, CMTR2, CNBD2,
CNDP2, CNEP1R1, CNGA1, CNGA4, CNIH1, CNIH2, CNIH3, CNIH4, CNKSR1, CNKSR3, CNN2, CNNM2, CNNM3, CNNM4, CNOT1, CNOT10, CNOT12, CNOT3, CNOT6, CNOT7, CNP, CNPY4, CNR1, CNTN3, CNTN4,
CNTNAP2, CNTRL, CNTROB, COA4, COA5, COA7, COBL, COBLL1, COCH, COG2, COG8, COIL, COL13A1, COL1A1, COL1A2, COL23A1, COL4A2, COL5A1, COL6A4P1, COL9A3, COLEC11, COLGALT1, COMMD1, COMMD2, COMMD3,
COMMD3-BMI1, COMMD4, COMMD7, COMMD9, COPB2, COPB2-DT, COPE, COPG2, COPRS, COPS2, COPS4, COPS5, COPS6, COPS7A, COPS7B, COPS8, COPS8-DT, COPS9, COPZ1, COQ10B, COQ2, COQ7, COQ7-DT, COQ8A, CORO1C,
CORO7, COTL1, COX14, COX18, COX20, COX4I1, COX5A, COX5B, COX6A1, COX6B1, COX7A2L, COX7C, COX8A, COXFA4, CP, CPAP, CPD, CPE, CPEB2, CPEB2-DT, CPEB3, CPEB4, CPLANE1, CPLANE2, CPM,
CPNE2, CPNE3, CPOX, CPPED1, CPQ, CPSF1, CPSF3, CPSF6, CPT1A, CPT2, CPTP, CR2, CRACDL, CRAMP1, CRAT, CREB1, CREB3, CREB3L1, CREB5, CREBBP, CREBRF, CREG1, CRELD2, CREM, CRIPT,
CRIPTO, CRISP2, CRISPLD2, CRK, CRKL, CRLF3, CRLS1, CRMP1, CROCC, CROCCP2, CRPPA, CRPPA-AS1, CRTAP, CRTC1, CRY1, CRY2, CRYBB2P1, CRYBG1, CRYBG2, CRYBG3, CRYZL1, CS, CSAD, CSDE1, CSE1L,
CSE1L-DT, CSGALNACT2, CSGALNACT2-DT, CSK, CSKMT, CSMD1, CSNK1A1, CSNK1E, CSNK1G1, CSNK1G3, CSNK2A2, CSPP1, CSRNP2, CSRP1, CSRP1-AS1, CSTF1, CSTF3, CSTF3-DT, CT62, CT75, CTBP1, CTBP1-DT, CTBS, CTCF, CTDNEP1,
CTDP1, CTDP1-DT, CTDSP1, CTDSP2, CTIF, CTNNA1, CTNNA1-AS1, CTNNAL1, CTNNB1, CTNNBIP1, CTNNBL1, CTNND1, CTNND2, CTNS, CTR9, CTSA, CTSB, CTSV, CTTN, CTTNBP2, CTTNBP2NL, CTU1, CTU2, CU104787.1, CUEDC2,
CUL3, CUL4A, CUL5, CUL7, CUTA, CUTALP, CUZD1, CWC22, CWF19L1, CXCL8, CXorf38, CXXC4, CYB561A3, CYB561D2, CYB5B, CYB5D2, CYB5R1, CYB5R4, CYB5R5, CYBC1, CYC1, CYFIP1, CYFIP2, CYLD, CYP27A1,
CYP27C1, CYP2R1, CYP2U1, CYP46A1, CYP51A1, CYP51A1-AS1, CYREN, CYRIB, CYSTM1, CYTH1, CYTH2, CYTH3, CZIB, CZIB-DT, D21S2088E, D2HGDH, DAB2IP, DACT3, DACT3-AS1, DAD1, DAG1, DAGLB, DANCR, DAOA, DAP,
DAP-DT, DAP3, DAPK1, DARS2, DAXX, DAZAP1, DBF4, DBN1, DBNDD1, DBNDD2, DBNL, DBP, DBR1, DCAF1, DCAF10, DCAF11, DCAF13, DCAF15, DCAF16, DCAF17, DCAF6, DCAF7, DCAF8, DCAKD, DCBLD1,
DCBLD2, DCK, DCLK1, DCLRE1A, DCLRE1B, DCP1A, DCP2, DCPH1, DCTD, DCTN1, DCTN2, DCTN3, DCTN4, DCTPP1, DCUN1D2, DCUN1D4, DDA1, DDB1, DDB2, DDHD1, DDHD1-DT, DDHD2, DDI2, DDIT3, DDIT4,
DDOST, DDRGK1, DDX10, DDX10P2, DDX17, DDX18, DDX19A, DDX19A-DT, DDX19B, DDX25, DDX27, DDX31, DDX39A, DDX39B, DDX39B-AS1, DDX3X, DDX41, DDX42, DDX47, DDX49, DDX50, DDX51, DDX52, DDX54, DDX55,
DDX59, DDX59-AS1, DEAF1, DECR2, DEDD2, DEF8, DEGS1, DEK, DENND1A, DENND1B, DENND2A, DENND2B, DENND3, DENND3-AS1, DENND4A, DENND4B, DENND4C, DENND5B, DENND5B-AS1, DENND6A, DENND6A-DT, DENND6B, DEPDC1, DEPDC5, DEPDC7,
DEPP1, DEPTOR, DERL2, DESI1, DESI2, DEXI, DFFA, DFFB, DGAT1, DGCR2, DGCR6L, DGCR8, DGKA, DGKD, DGKH, DGKQ, DGLUCY, DGUOK, DHCR7, DHCR7-DT, DHDDS, DHDH, DHFR, DHODH, DHRS1,
DHRS11, DHRS12, DHRS13, DHRS3, DHRS4-AS1, DHRS4L2, DHTKD1, DHX15, DHX16, DHX30, DHX32, DHX33, DHX34, DHX35, DHX36, DHX57, DHX8, DHX9, DIABLO, DIAPH1, DIAPH3, DICER1, DICER1-AS1, DIDO1, DIMT1,
DIO3, DIO3OS, DIP2A, DIPK1A, DIPK1B, DIS3L2, DISP1, DISP2, DISP3, DIXDC1, DKFZP434A062, DKK1, DKK3, DKK4, DLC1, DLD, DLG1, DLG1-AS1, DLG2, DLG3, DLGAP1-AS6, DLGAP2, DLGAP4, DLL1, DLST,
DLX1, DLX3, DLX4, DMAC2, DMAC2L, DMGDH, DMKN, DMPK, DMRTA1, DMTF1, DMTF1-AS1, DMTN, DMWD, DMXL1, DMXL2, DNAAF1, DNAAF10, DNAAF11, DNAAF19, DNAAF3, DNAAF5, DNAAF6, DNAAF8, DNAH10, DNAH14,
DNAH2, DNAI1, DNAI4, DNAJA1, DNAJA2, DNAJA2-DT, DNAJA3, DNAJB1, DNAJB11, DNAJB2, DNAJB4, DNAJB5, DNAJB5-DT, DNAJB6, DNAJB9, DNAJC10, DNAJC11, DNAJC14, DNAJC16, DNAJC19, DNAJC21, DNAJC24, DNAJC3, DNAJC3-DT, DNAJC4,
DNAJC5, DNAJC7, DNAJC8, DNAL4, DNASE1, DNASE1L1, DNHD1, DNLZ, DNM1, DNM1L, DNM2, DNMBP, DNMT1, DNMT3A, DNMT3B, DOCK4, DOCK5, DOCK7, DOCK7-DT, DOCK8, DOCK9, DOHH, DOK1, DOLPP1, DOP1A,
DOP1B, DOT1L, DPH1, DPH3, DPH5-DT, DPH6, DPH6-DT, DPH7, DPM3, DPP10, DPP10-AS1, DPP7, DPP8, DPP9, DPPA4, DPY19L2P3, DPY19L3, DPY19L3-DT, DPY19L4, DPYSL2, DPYSL3, DR1, DRAM1, DRAP1, DRC12,
DRC3, DRC4, DRC9, DRD1, DRG1, DRG2, DROSHA, DSC2, DSE, DSEL, DSG2, DSN1, DSP, DSP-AS1, DST, DSTN, DSTYK, DTD2, DTL, DTNA, DTNB, DTNBP1, DTWD1, DTWD2, DTYMK,
DUOX1, DUOXA1, DUS2, DUS3L, DUSP1, DUSP10, DUSP11, DUSP15, DUSP16, DUSP18, DUSP19, DUSP23, DUSP26, DUSP3, DUSP4, DUSP5, DUSP6, DUSP7, DVL2, DVL3, DYNC1H1, DYNC1LI1, DYNC1LI2, DYNC1LI2-DT, DYNC2I1,
DYNC2I2, DYNLL1, DYNLL2, DYNLL2-DT, DYNLT1, DYNLT2, DYNLT2B, DYRK1A, DYRK3, DYRK3-AS1, DYSF, DZANK1, DZIP3, E2F1, E2F3, E2F4, E2F5, E2F7, E2F8, E4F1, EAF2, EARS2, EBF1, EBF2, EBF4,
EBLN3P, ECD, ECE1, ECE2, ECH1, ECHDC2, ECI2, ECI2-DT, ECPAS, ECSIT, EDA, EDC4, EDEM1, EDEM3, EDF1, EDRF1, EDRF1-DT, EEA1, EED, EEF1A1, EEF1AKMT2, EEF1B2, EEF1D, EEF2, EEIG1,
EEPD1, EFCAB11, EFCAB14, EFCAB6, EFCAB6-DT, EFCAB7, EFEMP2, EFHB, EFHC1, EFHD2, EFL1, EFNA1, EFNA3, EFNB2, EFR3A, EFR3B, EFTUD2, EGFLAM, EGFR, EGILA, EGLN2, EHBP1, EHBP1-AS1, EHBP1L1, EHD1,
EHD2, EHMT1, EHMT2, EI24, EID2B, EIF1, EIF1AD, EIF1AX, EIF1B, EIF2A, EIF2AK1, EIF2AK2, EIF2AK3, EIF2AK3-DT, EIF2AK4, EIF2B1, EIF2B2, EIF2B4, EIF2B5, EIF2D, EIF2S1, EIF2S2, EIF2S3, EIF3A, EIF3D,
EIF3H, EIF3I, EIF3K, EIF3L, EIF3M, EIF4A1, EIF4A3, EIF4E, EIF4E2, EIF4E3, EIF4ENIF1, EIF4G1, EIF4G2, EIF4G3, EIF4H, EIF5, EIF5A, EIF5A2, EIF5B, EIF6, ELAC1, ELAC2, ELANE, ELAPOR2, ELF1,
ELF2, ELF3, ELK1, ELK3, ELK4, ELL, ELL2, ELMO2, ELMOD1, ELOA-AS1, ELOC, ELOVL1, ELOVL4, ELP2, ELP5, EMC1, EMC10, EMC2, EMC3, EMC6, EMC8, EMD, EME1, EMG1, EMG1-1,
EML1, EML2, EML3, EML5, EML6, EMP2, EMP3, EMX1, EMX2, EMX2OS, EN1, EN2, EN2-DT, ENAH, ENAM, ENC1, ENDOD1, ENDOG, ENGASE, ENHO, ENKD1, ENKUR, ENO2, ENO3, ENOPH1,
ENOSF1, ENPP3, ENSA, ENSG00000004866, ENSG00000064489, ENSG00000111671, ENSG00000111780, ENSG00000111850, ENSG00000115239, ENSG00000120341, ENSG00000120709, ENSG00000124224, ENSG00000124593, ENSG00000130703, ENSG00000133961, ENSG00000139323, ENSG00000140650, ENSG00000141979, ENSG00000144455, ENSG00000145979, ENSG00000156273, ENSG00000158169, ENSG00000159216, ENSG00000163156, ENSG00000163602,
ENSG00000164053, ENSG00000166272, ENSG00000166848, ENSG00000169084, ENSG00000169093, ENSG00000170919, ENSG00000171570, ENSG00000174840, ENSG00000176700, ENSG00000176933, ENSG00000177337, ENSG00000177822, ENSG00000178636, ENSG00000180071, ENSG00000180385, ENSG00000181135, ENSG00000184220, ENSG00000186184, ENSG00000186301, ENSG00000186448, ENSG00000186940, ENSG00000187812, ENSG00000188223, ENSG00000188280, ENSG00000196096,
ENSG00000196605, ENSG00000196951, ENSG00000197099, ENSG00000197182, ENSG00000197912, ENSG00000198106, ENSG00000198948, ENSG00000200084, ENSG00000201533, ENSG00000203441, ENSG00000203546, ENSG00000203761, ENSG00000204860, ENSG00000205534, ENSG00000205622, ENSG00000205794, ENSG00000205976, ENSG00000206120, ENSG00000206828, ENSG00000213160, ENSG00000213888, ENSG00000213904, ENSG00000214269, ENSG00000214369, ENSG00000214796,
ENSG00000215067, ENSG00000215447, ENSG00000215464, ENSG00000215878, ENSG00000217801, ENSG00000220804, ENSG00000221514, ENSG00000223473, ENSG00000223478, ENSG00000223503, ENSG00000223508, ENSG00000223559, ENSG00000223635, ENSG00000223653, ENSG00000223725, ENSG00000223745, ENSG00000223797, ENSG00000223935, ENSG00000224032, ENSG00000224086, ENSG00000224311, ENSG00000224441, ENSG00000224505, ENSG00000224620, ENSG00000224786,
ENSG00000225098, ENSG00000225138, ENSG00000225173, ENSG00000225264, ENSG00000225511, ENSG00000225585, ENSG00000225675, ENSG00000225760, ENSG00000225880, ENSG00000225914, ENSG00000225975, ENSG00000225981, ENSG00000226200, ENSG00000226239, ENSG00000226419, ENSG00000226435, ENSG00000226580, ENSG00000226803, ENSG00000226853, ENSG00000226864, ENSG00000226944, ENSG00000227110, ENSG00000227295, ENSG00000227398, ENSG00000227543,
ENSG00000227671, ENSG00000227702, ENSG00000227706, ENSG00000227775, ENSG00000228043, ENSG00000228118, ENSG00000228175, ENSG00000228201, ENSG00000228252, ENSG00000228265, ENSG00000228274, ENSG00000228288, ENSG00000228323, ENSG00000228327, ENSG00000228350, ENSG00000228393, ENSG00000228485, ENSG00000228624, ENSG00000228782, ENSG00000228801, ENSG00000228956, ENSG00000229167, ENSG00000229388, ENSG00000229435, ENSG00000229539,
ENSG00000229582, ENSG00000229666, ENSG00000229862, ENSG00000229931, ENSG00000229947, ENSG00000230021, ENSG00000230084, ENSG00000230097, ENSG00000230530, ENSG00000230555, ENSG00000230641, ENSG00000230658, ENSG00000230955, ENSG00000231170, ENSG00000231188, ENSG00000231294, ENSG00000231471, ENSG00000231584, ENSG00000231770, ENSG00000231856, ENSG00000231881, ENSG00000232065, ENSG00000232098, ENSG00000232104, ENSG00000232298,
ENSG00000232445, ENSG00000232504, ENSG00000232799, ENSG00000232912, ENSG00000232947, ENSG00000233058, ENSG00000233098, ENSG00000233246, ENSG00000233396, ENSG00000233483, ENSG00000233509, ENSG00000233797, ENSG00000233825, ENSG00000234233, ENSG00000234336, ENSG00000234494, ENSG00000234509, ENSG00000234567, ENSG00000234678, ENSG00000234680, ENSG00000235021, ENSG00000235035, ENSG00000235105, ENSG00000235166, ENSG00000235189,
ENSG00000235214, ENSG00000235494, ENSG00000235522, ENSG00000235944, ENSG00000236017, ENSG00000236153, ENSG00000236200, ENSG00000236519, ENSG00000236617, ENSG00000236848, ENSG00000237054, ENSG00000237193, ENSG00000237276, ENSG00000237436, ENSG00000237525, ENSG00000237753, ENSG00000237854, ENSG00000237923, ENSG00000237945, ENSG00000237947, ENSG00000238058, ENSG00000238123, ENSG00000238290, ENSG00000239881, ENSG00000239969,
ENSG00000240002, ENSG00000240050, ENSG00000240063, ENSG00000240790, ENSG00000241383, ENSG00000241990, ENSG00000242073, ENSG00000242337, ENSG00000242756, ENSG00000243440, ENSG00000243479, ENSG00000244036, ENSG00000244480, ENSG00000244573, ENSG00000244627, ENSG00000244668, ENSG00000245281, ENSG00000245322, ENSG00000245468, ENSG00000245552, ENSG00000245904, ENSG00000245910, ENSG00000245958, ENSG00000246250, ENSG00000246560,
ENSG00000246889, ENSG00000247199, ENSG00000247699, ENSG00000247735, ENSG00000248101, ENSG00000248121, ENSG00000248235, ENSG00000248351, ENSG00000248587, ENSG00000248925, ENSG00000249085, ENSG00000249240, ENSG00000249378, ENSG00000249406, ENSG00000249423, ENSG00000249425, ENSG00000249494, ENSG00000249572, ENSG00000249590, ENSG00000249599, ENSG00000249650, ENSG00000249846, ENSG00000249898, ENSG00000250061, ENSG00000250076,
ENSG00000250106, ENSG00000250222, ENSG00000250264, ENSG00000250529, ENSG00000250600, ENSG00000250666, ENSG00000250692, ENSG00000250770, ENSG00000250938, ENSG00000251015, ENSG00000251131, ENSG00000251298, ENSG00000251396, ENSG00000251405, ENSG00000251445, ENSG00000251537, ENSG00000252139, ENSG00000253133, ENSG00000253320, ENSG00000253390, ENSG00000253395, ENSG00000253549, ENSG00000253553, ENSG00000253582, ENSG00000253618,
ENSG00000253653, ENSG00000253669, ENSG00000253688, ENSG00000253695, ENSG00000253720, ENSG00000253917, ENSG00000253991, ENSG00000254010, ENSG00000254119, ENSG00000254140, ENSG00000254286, ENSG00000254483, ENSG00000254553, ENSG00000254554, ENSG00000254610, ENSG00000254635, ENSG00000254678, ENSG00000254762, ENSG00000254779, ENSG00000254791, ENSG00000254929, ENSG00000254973, ENSG00000254979, ENSG00000255073, ENSG00000255104,
ENSG00000255136, ENSG00000255139, ENSG00000255145, ENSG00000255198, ENSG00000255236, ENSG00000255292, ENSG00000255432, ENSG00000255513, ENSG00000255568, ENSG00000255663, ENSG00000255835, ENSG00000256028, ENSG00000256030, ENSG00000256073, ENSG00000256100, ENSG00000256164, ENSG00000256377, ENSG00000256407, ENSG00000256566, ENSG00000256632, ENSG00000256646, ENSG00000256825, ENSG00000256861, ENSG00000256969, ENSG00000257065,
ENSG00000257113, ENSG00000257135, ENSG00000257155, ENSG00000257221, ENSG00000257252, ENSG00000257303, ENSG00000257327, ENSG00000257379, ENSG00000257488, ENSG00000257622, ENSG00000257839, ENSG00000258017, ENSG00000258101, ENSG00000258186, ENSG00000258311, ENSG00000258325, ENSG00000258384, ENSG00000258465, ENSG00000258469, ENSG00000258529, ENSG00000258539, ENSG00000258568, ENSG00000258655, ENSG00000258677, ENSG00000258704,
ENSG00000258790, ENSG00000258881, ENSG00000258924, ENSG00000258957, ENSG00000258982, ENSG00000259003, ENSG00000259053, ENSG00000259060, ENSG00000259066, ENSG00000259164, ENSG00000259171, ENSG00000259251, ENSG00000259316, ENSG00000259319, ENSG00000259347, ENSG00000259374, ENSG00000259424, ENSG00000259425, ENSG00000259441, ENSG00000259467, ENSG00000259685, ENSG00000259687, ENSG00000259712, ENSG00000259784, ENSG00000259786
